Organism: Drosophila melanogaster
Source: Alliance of Genome Resources disease annotations
Evidence codes: IEA electronic annotation

Associated genes (4):
- nac (neuronally altered carbohydrate): implicated, CEA (Df(3R)Exel6147|Gfr<Gfr-1>) PMID:16344471; CEA (Gfr<Gfr-1>) PMID:16344471
- Syx5 (Syntaxin 5): implicated via orthology, IEA based on STX5 (Hsa)
- CG42542 (uncharacterized protein): implicated via orthology, IEA based on GDT1 (Sce)
- Uggt (UDP-glucose-glycoprotein glucosyltransferase): implicated via orthology, IEA based on UGGT1 (Hsa)

Further genes annotated to more specific terms (21):
ATP6AP2 beta4GalNAcTA CG14671 CG7071 CG9592 CG9853 Cog1 Cog2 Cog3 Cog4 Cog6 Cog7 Cog8 Ctns Edem2 fws GCS1 Mgat2 Pgant2 Ugalt VhaAC45

Disease: congenital disorder of glycosylation type II
A congenital disorder of glycosylation that involves malfunctioning trimming or processing of the protein-bound oligosaccharide chain.
Identifier: DOID:0050571
Synonyms: CDG II; CDGII; congenital disorder of glycosylation type 2
Parent terms: is a congenital disorder of glycosylation
Child terms with annotated genes: congenital disorder of glycosylation type IIbb (1); congenital disorder of glycosylation type IIr (1); congenital disorder of glycosylation type IIt (1); congenital disorder of glycosylation type IIv (1); congenital disorder of glycosylation type IIy (1); congenital disorder of glycosylation type IIa (1); congenital disorder of glycosylation type IIb (1); congenital disorder of glycosylation type IIc (1); congenital disorder of glycosylation type IId (1); congenital disorder of glycosylation type IIe (1); congenital disorder of glycosylation type IIg (1); congenital disorder of glycosylation type IIh (1); congenital disorder of glycosylation type IIi (1); congenital disorder of glycosylation type IIj (2); congenital disorder of glycosylation type IIk (1); congenital disorder of glycosylation type IIl (1); congenital disorder of glycosylation type IIm (1); congenital disorder of glycosylation type IIo (2); congenital disorder of glycosylation type IIp (1); congenital disorder of glycosylation type IIq (1); immunodeficiency 47 (1)
